Organism: Homo sapiens
Source: Harmonizome dataset HMDB Metabolites of Enzymes
Set type: metabolite
Association: protein-metabolite associations by manual literature curation
Measurement: association by literature curation

Genes (34):
- SLC27A1 (solute carrier family 27 member 1)
- MGLL (monoglyceride lipase)
- PNLIPRP2 (pancreatic lipase related protein 2 (gene/pseudogene))
- CPT1B (carnitine palmitoyltransferase 1B)
- MTTP (microsomal triglyceride transfer protein)
- APOA5 (apolipoprotein A5)
- LIPA (lipase A, lysosomal acid type)
- CD36 (CD36 molecule (CD36 blood group))
- LPL (lipoprotein lipase)
- PNLIPRP1 (pancreatic lipase related protein 1)
- MOGAT1 (monoacylglycerol O-acyltransferase 1)
- CETP (cholesteryl ester transfer protein)
- PNPLA3 (patatin like domain 3, 1-acylglycerol-3-phosphate O-acyltransferase)
- APOA4 (apolipoprotein A4)
- MOGAT3 (monoacylglycerol O-acyltransferase 3)
- APOB (apolipoprotein B)
- CPT1A (carnitine palmitoyltransferase 1A)
- DGAT2 (diacylglycerol O-acyltransferase 2)
- PNLIP (pancreatic lipase)
- P4HB (prolyl 4-hydroxylase subunit beta)
- APOA1 (apolipoprotein A1)
- LIPE (lipase E, hormone sensitive type)
- CEL (carboxyl ester lipase)
- APOC3 (apolipoprotein C3)
- PLB1 (phospholipase B1)
- LIPC (lipase C, hepatic type)
- APOE (apolipoprotein E)
- MOGAT2 (monoacylglycerol O-acyltransferase 2)
- CES1 (carboxylesterase 1)
- DGAT1 (diacylglycerol O-acyltransferase 1)
- LIPG (lipase G, endothelial type)
- CPT2 (carnitine palmitoyltransferase 2)
- PNPLA4 (patatin like domain 4, phospholipase and triacylglycerol lipase)
- LIPF (lipase F, gastric type)

Gene list: TG(16:0/20:4(8Z,11Z,14Z,17Z)/18:4(6Z,9Z,12Z,15Z))
Link: http://www.hmdb.ca/metabolites/HMDB44551
